amine catabolic process
Candidozyma auris, Gene Ontology annotations

The chemical reactions and pathways resulting in the breakdown of any organic compound that is weakly basic in character and contains an amino or a substituted amino group. Amines are called primary, secondary, or tertiary according to whether one, two, or three carbon atoms are attached to the nitrogen atom.

Identifier: GO:0009310
Synonyms: amine breakdown; amine catabolism; amine degradation
Parent terms: is a catabolic process; is a amine metabolic process
Aspect: biological process
Evidence codes: IEA electronic annotation

Genes annotated directly (1):
- B9J08_002774: acts upstream of or within, IEA
